Pseudopseudohypoparathyroidism
Homo sapiens, DisGeNET, all sources

UMLS: C0033835
Class: Disease or Syndrome

Score 0.3 or more (1):
- GNAS (GNAS complex locus)

Score 0.1 to 0.3 (1):
- PTH (parathyroid hormone)

Score below 0.1, mostly text-mined (12):
- COASY (Coenzyme A synthase)
- APRT (adenine phosphoribosyltransferase)
- ASAH1 (N-acylsphingosine amidohydrolase 1)
- MFAP1 (microfibril associated protein 1)
- SOX3 (SRY-box transcription factor 3)
- PHPT1 (phosphohistidine phosphatase 1)
- CALCA (calcitonin related polypeptide alpha)
- GH1 (growth hormone 1)
- GHRH (growth hormone releasing hormone)
- STK24 (serine/threonine kinase 24)
- HCAR3 (hydroxycarboxylic acid receptor 3)
- STK25 (serine/threonine kinase 25)
